respiratory system phenotype
Mus musculus, Mouse Genome Informatics, Mammalian Phenotype annotations of single-gene genotypes

the observable morphological and physiological characteristics of the mammalian system responsible for the exchange of oxygen and carbon dioxide with the environment that are manifested through development and lifespan

Identifier: MP:0005388
Parent terms: is a mammalian phenotype
Child terms with annotated genes: abnormal respiratory system morphology (1064); abnormal respiratory system physiology (899)
Further genes annotated only to more specific terms: 1563

Genes whose perturbation gives this phenotype (6):
- Scgb3a2 (secretoglobin, family 3A, member 2): Scgb3a2<tm1.1Shk>/Scgb3a2<tm1.1Shk> PMID:30768367
- Cacna1s (calcium channel, voltage-dependent, L type, alpha 1S subunit): Cacna1s<tm1.1(KOMP)Vlcg>/Cacna1s<tm1.1(KOMP)Vlcg>
- Zfp536 (zinc finger protein 536): Zfp536<tm1.1(KOMP)Wtsi>/Zfp536<tm1.1(KOMP)Wtsi>
- Dnaaf5 (dynein, axonemal assembly factor 5): Dnaaf5<em1Slb>/Dnaaf5<em2Slb> PMID:37104040
- Ndel1 (nudE neurodevelopment protein 1 like 1): Ndel1<tm1b(KOMP)Wtsi>/Ndel1<tm1b(KOMP)Wtsi>
- Pls3 (plastin 3 (T-isoform)): Pls3<em1Bult>/Y PMID:37751738
